Set: Primary cholangiocarcinoma of intrahepatic biliary tract
Species: Homo sapiens
Database: Enrichr library DisGeNET
Set type: genes associated with a disease
Resource: https://www.disgenet.org

Genes (11):
CCAT1, CD274, CRP, CUL4A, KRAS, MIR146A, MIR152, MIR191, MIR590, PTK7, TET1
